microRNA: hsa-miR-651-5p
Species: Homo sapiens
Database: DIANA-TarBase v9

Targets supported by Chimeric fragments, PAR-CLIP (1):
FTL

Targets supported by HITS-CLIP (180):
TGFBI, ME1, SEC31B, GSN, SLC40A1, COG3, NEDD4L, SLMAP, NYAP2, HERC4, ELK3, SNX8, DYRK1A, ACO2, MAP2K4, UAP1, OCRL, SRSF10, NECAB1, TULP4, SBDS, ATPAF1, NEDD9, LARP4B, EPS15,
DOCK9, GLG1, FARSB, CNKSR2, RAP2C, RELL1, ARL8B, HNRNPR, BRAP, CSNK1A1, SMCHD1, TMTC3, RAB7A, CTR9, CBX5, PSMA7, USP34, NRIP1, RP2, XPO1, MYO9A, MIER3, RPL4, WASHC5, UROS,
ENSG00000256206, ZNHIT6, P4HA1, POLDIP3, DPP8, BTBD7, CLTC, ACLY, BCOR, MGA, FAM32A, MBNL1, CAMK2B, HECTD1, SYNPO2, NAA60, UBE2K, NPC1, ARL4C, MYO6, ZNF84, GLCCI1, SRRM2, LMO2, DDX19B,
DIP2B, FBXO41, UCHL3, RIOK3, XRN2, RB1CC1, SNX4, ZNF639, UBE2H, PDCD2, XPR1, LRBA, IRS1, SERINC1, DICER1, MAPRE1, EIF4A2, STMN2, ETV6, ACTG1, SBNO1, ZFYVE16, MRE11, YIPF4, HNRNPM,
RELN, HARS1, WBP11, CTBP1, PTCH1, DUSP1, COP1, COPA, PSME4, ZBTB33, PODXL, DDX1, PHACTR1, DNAJB12, KCNC2, CCPG1, ENSG00000289517, EML6, ZBTB7A, BLTP2, CDC27, ERCC6L, ATP2B2, LCOR, PTPN12,
CAPZA1, RASA2, NCAM1, CSGALNACT2, DPP10, CHL1, MSH6, DNAJC7, PIGK, AGO2, ZBED8, SPEN, DHX9, CTIF, FAM229B, HDGFL3, CCDC90B, TARS1, TTN, SYNM, COPB1, NCKAP1, COX6B1, SGIP1, PRMT9,
UBE3A, SLC25A46, CBX6, SEPTIN7, HSPH1, CCDC88A, COX11, DST, CCSER2, PRRC2C, PAPOLG, UBE2Q1, UQCC1, ZNF706, PPFIA1, KANSL1, C6orf62, PIP4P2, RANGRF, CDS2, ZNF638, YTHDC1, ARPC2, UBE2J1, YY1,
PRPS1, ANKRD17, MAGI1, ZFHX4, RNPC3

Targets supported by HITS-CLIP, PAR-CLIP (24):
- ADNP (activity dependent neuroprotector homeobox)
- ARHGAP12 (Rho GTPase activating protein 12)
- B3GNT2 (UDP-GlcNAc:betaGal beta-1,3-N-acetylglucosaminyltransferase 2)
- CALM2 (calmodulin 2)
- CBX3 (chromobox 3)
- DSP (desmoplakin)
- E2F8 (E2F transcription factor 8)
- FBXO45 (F-box protein 45)
- IPO9 (importin 9)
- MAPK6 (mitogen-activated protein kinase 6)
- MED19 (mediator complex subunit 19)
- MIS12 (MIS12 kinetochore complex component)
- NARS1 (asparaginyl-tRNA synthetase 1)
- ORMDL1 (ORMDL sphingolipid biosynthesis regulator 1)
- PPP1CC (protein phosphatase 1 catalytic subunit gamma)
- PRKDC (protein kinase, DNA-activated, catalytic subunit)
- RORA (RAR related orphan receptor A)
- SDCBP (syndecan binding protein)
- TJP1 (tight junction protein 1)
- TPM4 (tropomyosin 4)
- TRIAP1 (TP53 regulated inhibitor of apoptosis 1)
- UHRF2 (ubiquitin like with PHD and ring finger domains 2)
- VCPIP1 (valosin containing protein interacting protein 1)
- ZNF652 (zinc finger protein 652)

Targets supported by Microarrays (1):
- MGMT (O-6-methylguanine-DNA methyltransferase)

Targets supported by PAR-CLIP (417):
ABL2 ABTB2 ACACA ACIN1 ACTR8 ADGRL3 AGPS AKAP12 AKIRIN1 ANKRD52 AP2A2 APC ARFGEF1 ARHGAP6 ARL6IP1 ATAT1 ATOSA ATP13A3 ATP5F1B ATP5F1C AVL9 BAZ2A BBX BCAP31 BCL11B
BCL2L13 BCLAF1 BORA BRCA1 BRWD3 BTAF1 BTBD3 BUB3 C21orf91 CABIN1 CALD1 CALM1 CALML4 CCDC66 CCL20 CCNG1 CCNG2 CCNT1 CCR5 CDC37 CDC42EP4 CDC6 CDCA3 CEP78 CHD1
CHD2 CHD9 CHEK2 CHRAC1 CISD2 CLUH CNOT7 CNOT9 COPS4 COPZ1 CPA4 CPNE3 CPOX CRBN CREB3L2 CRK CRKL CTNNA1 CTSC CUTC CYB5R3 DAG1 DARS1 DCK DCP2
DDO DDX3X DDX46 DDX6 DHDDS DHX15 DNAJC10 DONSON DPY19L1 DYNC1H1 E2F7 EEIG2 EFR3A EGLN1 EIF3E EIF3F EIF3I EIF3M EIF4G1 EIF4G2 EIF5A EMC4 EMSY ENSG00000285253 ENTREP3
EPDR1 ERC1 ERLIN2 FAM91A1 FBXL5 FBXO11 FBXO28 FBXW11 FBXW2 FMR1 FOXA1 FOXN2 FRS2 FZD3 FZD6 G2E3 GALNTL6 GDF15 GJA1 GLO1 GNE GNPDA2 GOPC GORAB GPAM
GPATCH8 GPBP1 GSPT1 GSTM4 GULP1 GXYLT1 GYG2 H3-3B HACD2 HAPSTR1 HAX1 HDAC9 HELLS HES1 HGF HMGXB4 HNRNPA0 HNRNPDL HNRNPLL HSP90B1 ILK ING3 INPP1 ITCH ITGB8
JAK3 KARS1 KCMF1 KDELR2 KDM5B KDM6A KIAA1549 KIF3B KIF5B KLHL20 KMT2C KPNA6 L1TD1 LATS1 LDHB LDLR LGR4 LIFR LIG4 LRRC53 LTBR LUC7L2 MAN2C1 MAP2K1 MAP3K2
MAP3K4 MARS1 MCFD2 MCMBP MDGA2 MED7 MEF2A MEGF9 MEMO1 MET METTL14 MIDEAS MIDN MKLN1 MOB1A MOB3B MON1B MORC4 MRPL15 MRPL49 MRPS18A MSRB3 MT-CO2 MT-CO3 MT-CYB
MTMR12 MTMR4 MYO1D NAA11 NASP NCOA2 NDEL1 NDUFAF4 NDUFS2 NFIA NKRF NOLC1 NUCLEOLIN NUFIP2 NUP58 OLFM1 ONECUT2 OPA3 ORC5 OSBP OXSM P4HA2 PANK3 PARD6B PARP1
PCDH9 PCDHGA11 PCGF5 PDCD10 PDCL PDE4D PDGFA PDP1 PEG10 PERP PHC3 PICALM PIK3C2B PIK3CA PIK3R1 PILRB PJA2 PKP4 PLAA PLAGL2 PLEKHB2 PNISR PNKD PNP POLR1F
POLR3A POR PPIA PPP2R1B PPP4R3A PPP4R3B PPP6R1 PRDM2 PRDM5 PSMA2 PTP4A2 PTPRF PTPRG PUM2 PURA PURB QSER1 RAB12 RAB21 RAB22A RASIP1 RB1 RBM12 RBM17 RBM27
RBPJ RC3H1 RCOR3 RFX7 RHPN2 RICTOR RMND5A RNASEH2A RNASEL RNF41 RNGTT RPRD2 RSL24D1 SACS SAMD8 SAMTOR SAP18 SCAF11 SCD SEC11A SEC31A SEPTIN2 SERTAD2 SET SF3B3
SH3PXD2A SH3RF1 SIGMAR1 SKI SLC1A4 SLC1A5 SLC22A3 SLC25A33 SLC25A44 SLC30A1 SLC7A1 SLC7A6 SLF2 SMAD5 SMARCE1 SMC2 SMC4 SMC5 SMURF2 SNAP23 SNW1 SNX17 SPMIP4 SPTBN1 SRPRA
ST3GAL1 STAMBPL1 STARD7 STAT3 STK36 SYMPK SYT14 SYT4 TAB2 TAF12 TAF1L TAOK1 TAOK3 TBC1D2B TBK1 TCERG1 TCF4 TENT5A TENT5C TES TET2 TET3 TFDP2 TG TGFBR1
TGIF2 TICAM1 TMBIM6 TMEM127 TMEM245 TMEM39A TNPO1 TNRC6B TNRC6C TOB1 TP53INP1 TPI1 TRAM2 TRAPPC8 TRIM62 TRIM71 TSC22D3 TXNDC5 UBE2D1 UBE2D2 UBE2V2 UBR7 UCK2 UGGT1 URB2
URI1 USP7 USP8 VMA12 VPS26A VPS50 WASL WDFY1 WDR26 WDR43 WIPF1 XRCC4 YARS1 YOD1 YTHDF3 YWHAE YWHAZ ZBED6 ZBP1 ZBTB24 ZBTB34 ZBTB38 ZC3H15 ZC3HAV1L ZDHHC3
ZFYVE9 ZNF107 ZNF121 ZNF148 ZNF160 ZNF263 ZNF430 ZNF532 ZNF550 ZNF57 ZNF589 ZNF618 ZNF623 ZNF644 ZNF714 ZNF805 ZNF827

Targets supported by qCLASH (1):
RNF169
